# intestinal vacuole WBPhenotype:0001428

Organism: Caenorhabditis elegans
Source: WormEnrichr library RNAi Phenotypes WormBase 2018
Set type: genes associated with a phenotype

Genes (58):
- mac-1 (Protein mac-1)
- ptr-22 (SSD domain-containing protein)
- tat-1 (Phospholipid-transporting ATPase tat-1)
- ptr-11 (SSD domain-containing protein)
- hog-1 (HintN domain-containing protein)
- ptr-2 (SSD domain-containing protein)
- grd-3 (Ground-like domain-containing protein)
- ptc-3 (Protein patched homolog 3)
- ptr-1 (SSD domain-containing protein)
- mdt-15 (Mediator of RNA polymerase II transcription subunit 15)
- grd-12 (Ground-like domain-containing protein)
- grd-8 (Ground-like domain-containing protein)
- wrt-7 (Warthog protein 1)
- pccb-1 (Propionyl-CoA carboxylase beta chain, mitochondrial)
- wrt-2 (WaRThog (hedgehog-like family))
- wrt-3 (Warthog protein 3)
- qua-1 (Protein qua-1)
- sams-1 (putative S-adenosylmethionine synthase 1)
- wrt-10 (WaRThog (hedgehog-like family))
- ptr-3 (SSD domain-containing protein)
- ptr-13 (SSD domain-containing protein)
- pek-1 (Eukaryotic translation initiation factor 2-alpha kinase pek-1)
- Y49E10.4 (protein disulfide-isomerase)
- pmt-1 (Phosphoethanolamine N-methyltransferase 1)
- ptr-18 (Patched-related protein 18)
- ptr-20 (SSD domain-containing protein)
- wrt-5 (Warthog protein 5)
- ptr-4 (SSD domain-containing protein)
- sec-5 (Exocyst complex component 2)
- wht-2 (ABC transporter domain-containing protein)
- ptr-5 (SSD domain-containing protein)
- ptr-12 (SSD domain-containing protein)
- umps-1 (Orotidine 5'-phosphate decarboxylase)
- bec-1 (Beclin homolog)
- grd-10 (Ground-like domain-containing protein)
- ptr-21 (SSD domain-containing protein)
- rab-10 (Ras-related protein Rab-10)
- ptc-1 (Protein patched homolog 1;SSD domain-containing protein)
- ptr-6 (SSD domain-containing protein)
- grd-7 (Ground-like domain-containing protein)
- rme-1 (Dynamin-type G domain-containing protein)
- ire-1 (Serine/threonine-protein kinase;non-specific serine/threonine protein kinase)
- wrt-1 (Warthog protein 1 N-product)
- ptr-16 (SSD domain-containing protein)
- sec-8 (Exocyst complex component 4)
- ptr-23 (SSD domain-containing protein)
- grd-5 (Ground-like domain-containing protein)
- ptr-10 (SSD domain-containing protein)
- pyr-1 (Glutamine-dependent carbamoyl-phosphate synthase)
- R12E2.11 (Orotate phosphoribosyltransferase)
- grd-4 (Ground-like domain-containing protein)
- F02D8.1 (uncharacterized protein)
- ptr-14 (SSD domain-containing protein)
- wrt-6 (Warthog protein 6 N-product)
- wrt-4 (Warthog protein 4 N-product)
- grd-14 (GRounDhog (hedgehog-like family))
- grd-13 (GRounDhog (hedgehog-like family))
- ptr-8 (SSD domain-containing protein)
